# hsa-miR-4282

Organism: Homo sapiens
Source: Harmonizome dataset TargetScan Predicted Conserved microRNA Targets
Set type: microRNA
Association: target gene-microRNA associations predicted using conserved miRNA seed sequences
Measurement: association by computational motif search

Genes (1330):
LYSET, SIPA1L1, IGIP, PXYLP1, AFF2, YWHAB, ZYG11B, HK2, TMEM131L, DNAJC13, TCTN2, CTNNA1, TFB2M, UTP3, SAMTOR, NUFIP2, TTYH3, GRIK3, KCNK12, CPOX, LANCL1, ZNF395, TET3, AXIN2, CCDC71L,
SPTB, ETV6, SLC39A9, PSIP1, SNAP23, ATXN2L, CDH1, GRHL1, SOX3, EIF2AK1, MEX3D, ATG5, RGMB, OR51E2, IFNA10, TMEM168, PCNX1, NLGN3, FOXF2, TLCD5, DARS1, TCTN1, CUX2, TMEM181, FZD5,
GALNT13, ATXN7L3B, KAT2B, SSH2, MYSM1, TPM4, KIF20B, PGAP2, CPNE2, NEK1, EIF2D, FOXD3, GNAI1, CCDC18, IRF2, CACNG2, PRR14L, ESCO2, CEP85L, CHIC1, TUT4, ZNF706, STAT6, CCDC59, PMEPA1,
FZD7, POU3F1, SMG6, FAF2, PARD3B, SLC38A4, SPAG6, CDK12, SIRAL2, TCAF1, RBM7, SEPSECS, FAM184A, LARS1, PAX2, PGAM5, MSX1, TOR3A, TBX3, LZTS2, TNPO3, ZNF527, HPSE, PCSK2, YBX3,
AFG2A, KDM2A, FCHO2, RPS23, BICRA, NSUN5, PRPF8, TWF1, GPAT4, HNRNPH3, DYRK2, ADCYAP1, FNDC3B, KLHL24, PFDN4, DCP1A, MTA1, CSMD2, PHB2, RAB12, HMGXB4, INTS15, SOX6, FOXQ1, PHLPP2,
CENPC, ABHD13, RBPMS, F5, TSPAN2, RALGAPB, UNKL, EPHA5, KCNT2, NRARP, RSBN1, TMCC3, ZHX1, LYSMD3, FAM53C, CSPP1, NDFIP1, PSMA5, NCKAP1, IFT54, GALNT7, ZFC3H1, TCF4, TCF3, EXOC1,
ZNF804A, SP4, SLC20A2, FKTN, EHBP1, VANGL2, USP24, TUT7, SPOCK1, RBM19, SOX2, SLC35D1, LRP12, MAZ, PEX12, SMPX, ITGA6, ANKS1B, CLMN, NEDD9, SRP54, DNAJC17, UHRF2, PSMA3, PDCD10,
SLC25A23, NELFA, R3HDM2, GLRA2, GGNBP2, FAM3D, ZDHHC17, NCAN, UGT2A2, SYVN1, PPP1CB, UGT2A1, IQUB, DLGAP2, MAP3K20, GLG1, AHCTF1, TBC1D12, TM7SF3, DTD2, PLEKHH2, KCTD1, UCHL3, DKK2, EPSTI1,
MAP3K2, TACC1, LCOR, HUWE1, DUS3L, CPXCR1, ZBTB5, KLF13, E2F3, PTPRC, SNX29, POLR2B, BDP1, ANKRA2, SH3BP4, SUCLG2, PITPNC1, CTSV, ABCB5, ST6GAL1, ARFGEF1, AP4E1, XPO4, TXNDC11, LHX1,
DNAAF9, PARD6B, REPS1, EPB41, MCCC2, RPAP3, DNAJC8, TRMT5, PDIK1L, KAT6A, RAB3GAP2, NHSL3, TBCCD1, FAM8A1, RAP1A, PARPBP, PDE8A, KDM5B, BRF2, CYLD, HP1BP3, RNF44, DCUN1D4, ENOPH1, CXXC1,
JAG1, FGD6, NFE2L3, BPHL, PDPK1, TMOD1, PGR, SLC6A15, KCNMA1, ZNRF3, SRRM5, ABHD17C, ANKRD13C, PUM2, RPRD1A, DCAF10, CLASP2, LPGAT1, CHD2, FBXW7, SH3RF1, SLC30A5, EML4, PRMT3, WDR89,
RCOR1, TXLNG, SERTAD4, ARHGAP5, FBXO21, GPM6B, INSIG2, UBXN2B, SCEL, CNEP1R1, FOXN2, NAPEPLD, MARS2, NIPBL, HNRNPF, LRRC41, NUP43, PURA, GRSF1, RASSF8, ZNF345, CCDC85A, DICER1, CSMD3, PDIA3,
NHLRC3, MSRB2, ANKRD28, PRG4, ERO1A, BLTP2, HELZ, ZNF146, BCOR, H3-3A, YAF2, REV3L, OR9Q1, TULP4, POLH, APIP, ZFP36L2, PRPF40A, ZDHHC8, GNL3, ARHGEF7, ARID2, CDC42BPA, L3MBTL4, GSG1L,
BCLAF1, NSD2, BAHCC1, DENND4A, SAR1B, RNF145, XPR1, HMGA2, SP3, HMGN5, ALCAM, PNRC1, MBTPS1, RPL30, BRINP3, MYOM3, THRAP3, DUSP11, SLC6A6, HRH4, PRKAG2, MBD2, CD44, PLCB3, GDF6,
TRMT1L, CYB5D1, ARVCF, OPTN, ARCN1, CAB39, LRP2BP, PIANP, MMD, AGBL2, RTL10, LIN54, TOPORS, TENM3, ZC3H7A, ALYREF, KCNMB2, KDM6A, PATZ1, ELF1, IPO11, GAS7, RTF1, AASDHPPT, C21orf91,
PELI2, DIP2A, APH1B, PRKAR2B, MAGT1, SEC61A1, ABI1, KLHL14, GNA13, ARFGEF2, SLC5A3, TMED10, SGCD, NWD2, CCNYL1, NUDT11, ATP8A1, BORCS7, CCDC88A, RRN3, GOLGA3, FOXL2, RTCA, FOXD1, GNAI3,
VMA21, CAPRIN1, C2CD5, GPBP1L1, GRID1, SLC7A11, SORBS2, USF3, KCNK2, CAV1, SF1, TRIB1, PCDH8, ATXN7L1, ENPP1, MIER1, SMARCA5, COXFA4L3, SMC6, MTM1, MAMLD1, DCAF7, ADAM9, AHR, ADGRA2,
PEDS1-UBE2V1, ZNF654, PSMA2, KLHL20, STAG2, HOXB3, U2SURP, UBE2V1, LRRTM3, USP28, WASL, CCDC125, LIN9, TIAL1, IFT70A, ZNF652, BCL2L11, TRAPPC8, SUPT16H, CEBPG, RGS13, KCNC1, PRKX, ECPAS, TP53INP1,
CEP57, STRADA, PLCH1, CRBN, HOMER1, ABCC9, PRKCA, MTSS1, PM20D2, MYO5C, KLHL15, PFN2, FAT1, CRABP2, NCBP3, SLC44A1, LEMD3, CACNB2, B3GALT2, DSG2, TCF7L2, ZEB2, RNF10, KLHL32, ELAVL2,
NKX2-2, KIN, FOXK2, TOR1AIP2, MEIS1, HMGCS1, CAMK2D, SEC22C, CEP44, ZNF286A, RHEB, GRIA1, PEX13, ATP11C, ZNF507, RELL1, NEMP1, CHORDC1, SH2B3, USP43, STX1A, DKK1, MARK2, USP15, KCMF1,
XPO5, FAM216B, SUSD6, TEF, RBBP6, TENT4B, MEX3A, SLC9A2, PCBP2, TCF20, STX16, HNRNPD, SKAP2, BLTP3A, SHISA3, PPP6R2, ZNF646, XPO7, PER3, SIX3, HDX, ZNF24, CLSTN1, LIFR, USP7,
PCSK6, CENPBD1P, F2RL1, EPB41L4B, ARHGAP20, ARHGEF9, XYLT1, XPO1, VEGFA, SLC10A7, UBE2B, CSMD1, CTR9, CFTR, SLC12A5, ORC4, ABHD10, CD2AP, CPEB3, SYNCRIP, USP19, LRRC1, DOCK9, LRP2, WAPL,
VAPA, IL1RAP, DIDO1, MARVELD3, NT5E, SLC35G1, KITLG, FAM78A, C1QTNF7, SETX, LTN1, UBALD2, INO80, PLAA, IGFBP2, CSF2RB, ALDH18A1, TAF4, TJAP1, ALKAL1, SNX13, C3orf80, ARHGAP44, ZNF655, TRIM9,
SSX2IP, TMEM33, ST6GAL2, CLK4, PSMA8, CASK, PAIP1, CORIN, CDC73, TAOK3, GMEB1, CLDN1, DDX3X, NEDD4, CTDSPL2, MYCBP2, PCDH18, SEC14L1, BCLAF3, ACVR2B, TIMP3, PUM1, PDE10A, ADAMTS19, PRDM16,
CDK13, ROBO2, C4orf46, BTC, H1-0, RAB11A, CCNG1, STRN3, SPCS2, POC1B-GALNT4, MYCL, CAPZB, ETF1, GALNT4, BDNF, PRKAA1, YY1, ATP8B1, MED13, TCHHL1, MYT1L, CPNE4, CNOT2, DLX6, PHF3,
ALKBH8, KRAS, SYN2, CITED2, UBE2D3, FEZF1, LIG4, HDLBP, ALG13, TCF12, ELMOD1, ANK3, NR2C2, ELF2, CDC6, DPY19L1, PUS10, SIPA1L2, THAP1, TBC1D15, CSNK1A1, FADS2, SGIP1, TENM2, ATP1B1,
LSM12, CCN1, BPNT2, PALM2AKAP2, TFAP2B, WDR72, XIAP, SLC8A3, GEMIN2, SGMS2, TTPAL, LATS1, SMIM8, IGF2BP3, LURAP1L, TAOK1, ERI1, PAK2, ANKIB1, POR, PPM1E, PDE4A, RNF126, RAB5C, SMAD5,
ASH1L, ETS1, DENR, METTL15, SAXO6, GABPA, OTUD6B, BKGD, CCDC112, ING1, BNC2, UNC93A, MAML1, ZEB1, RFC1, PHC3, RORB, GRIK2, ZNF644, CDKN1B, TASOR, WASF1, DACH1, SLC6A4, SUMO2,
LZTS1, C1GALT1, SMARCC2, FERMT2, NAA25, NAP1L5, COL5A2, LONP2, DNAJB7, LOXL3, BIVM, CCT6A, PDE3B, ZBTB41, VCPKMT, CALCR, CENPP, RBM27, SYAP1, SKI, RORA, VPS37A, BICRAL, GNB1, PITX2,
EXOC8, DR1, TSC22D2, DEDD, PTMA, TMEM97, HOXC4, DEPDC1, TMEM170B, FAM91A1, SALL1, ZMYND11, SLC9B2, FEM1C, KLHL28, DOCK3, LCORL, PPIL4, HOXA9, HERC4, HDGF, APC, FSTL5, ARL6IP6, PJA2,
EPC2, PPARGC1B, ELAVL1, CTBS, DESI1, STK24, ATP2B1, SERBP1, PPM1D, SNRPB2, ZBTB1, HMGB2, BET1, LAMC1, BAZ2B, CPEB2, HERC2, NEK7, FAM120A, COL5A1, ARL6IP5, P4HB, BRPF3, LUC7L2, UST,
TRIQK, ATXN1, E2F7, ECT2, ZNF12, ZRANB1, DVL1, TNPO1, CARM1, TMEM47, ENKUR, JADE2, PAN3, DIP2C, SH3KBP1, PCSK1, N4BP2L2, FCHSD2, ZNF81, PHLDA1, PTPN9, FAM184B, RBBP4, RAB11FIP1, SNRK,
TFEC, AGPS, CASD1, ANKLE2, LIMS1, TFDP2, ZNF292, EGLN1, C17orf75, KDM5C, KCNIP1, SENP5, FPGT, NLK, RIN2, SNRPD3, HOXA3, SORCS1, BIN3, CHD9, MARCHF5, ZNF664, NECAB1, ARHGEF33, MTF1,
PLA2G12A, HERC3, FZD3, RAB7A, CEPT1, CNTNAP3, PRR23C, GLS2, NR3C1, KHDRBS1, ICE1, ZNF770, EXPH5, LDB3, BCL11A, SNAP91, STIM2, DHH, SEC22A, CD302, LY75-CD302, TRA2B, FDX1, ARK2N, PIGV,
KLHL31, GPR180, SLC71A1, SEC62, KLF3, FSTL4, AFF1, SGTB, PRTG, EP300, ATP11A, STK39, TMEM106B, BTBD7, NFIX, SORBS1, B4GALNT4, KDM2B, RNF125, HOOK3, IREB2, SPAG9, MATR3, COL4A4, ZMAT3,
NFATC3, CCNA2, PPP6C, PDE7A, ZFP90, ZC3H14, FUT8, WWC3, SCAF8, CPT1A, TMEM17, CASZ1, CHMP1B, CALM1, POGZ, LYN, GARRE1, TRERF1, KANSL1, SESTD1, GCC2, LYRM1, TBX5, SYNPR, PPP3CB,
CLINT1, PHAF1, RNF138, FREM2, FHIP2A, SATB1, CDH13, HOXD13, EN2, ABRAXAS2, CORO1C, PAX6, SPOCK2, PPP2CB, BAGE4, BAGE5, ADGRL2, AFF4, CNBP, MXRA7, CBX3, NEUROG1, JAM3, MTA2, PERP,
ZBTB43, MZT1, THAP10, DPY19L3, MAP10, SMIM15, KLHL4, RAP1B, TOB2, NPAS3, CDIN1, DERL1, PBX1, PRTFDC1, MEX3C, TMOD2, BTG1, CDH2, MAPK8IP2, TTC9, CACNB4, EIF5, GPR155, NBEA, CELF2,
ZCCHC8, STAM, GPR85, ELOVL4, RNF170, NEDD1, FGF7, PARD6G, HAS2, ZNF800, PPFIA1, FGFRL1, CTH, CUL5, LNPK, GRM5, ZBTB24, CREB1, STX2, RAB2A, TGFB2, SOX1, ABTB3, RERE, RBM41,
STYX, AEBP2, KPNA3, LRATD2, TMX1, APPBP2, ZFP36L1, DBN1, MON2, SNX4, LEPR, MBLAC2, ATP13A3, ERBIN, PLCB4, METTL8, TRABD, C3orf38, BAGE2, BAGE3, HAPSTR1, NAALADL2, PPP1R9B, HTT, TEAD1,
NDFIP2, MAP2K4, SBNO1, DPP10, SNCA, PDS5A, AHI1, NEFL, MAST4, RXRA, APAF1, ZXDA, LHX6, UNC13C, TMCO1, SANBR, PPP2R2A, NUCKS1, EGR3, NUS1, MIPOL1, CNST, TPM3, HDHD2, ARSJ,
MFAP3, RFK, FMO2, PDE4D, PHAX, ATP7A, MPHOSPH8, ALKBH1, MED12L, PRPS2, REPS2, TBL1X, SLC9A6, TTC28, NRCAM, EVI5, AGFG1, UBE2W, CPPED1, PIGK, CDK9, PDK1, ARPP19, TMEM65, LMO3,
AFDN, OLA1, DMC1, RAPGEF2, EPCIP, VASH2, ZFAND3, ARID4A, COG5, ZNF449, USP45, MGAT4A, CXADR, MECOM, MRPS25, CPD, PTPN3, AKAP11, PTBP1, PRC1, MYRIP, CNOT6L, GFRA1, RBMS3, SYNGAP1,
TIA1, TMEM267, SPOP, CYBB, FOXO1, CTNND2, ZFP30, ZFAND5, ZBTB34, YWHAZ, ANKRD22, LIX1, USP47, PHF14, SLC7A14, GPC6, CANX, IPPK, UBR5, USP13, VEZF1, ZDHHC18, PPP3CA, CTSS, LRATD1,
GIT1, SLC22A15, SIN3A, HCN1, GSE1, RBMS1, BCAP29, OPN5, TAPT1, DCAF8, REEP3, SREK1IP1, STEAP4, ZBTB38, SRSF7, TLCD4, ITCH, SPTBN1, BAZ2A, ZNF148, CBX5, IPO5, NRXN1, PUS7L, ASIC1,
YIPF5, CPEB4, GTPBP10, LARP4B, GGACT, NFIA, NR1D2, ANKRD50, MAP2, ZCCHC14, WWC2, EBF3, CREB5, EXOC5, NUDCD1, MID2, SLC30A7, LRCH1, CNTNAP3B, RIMOC1, SEMA3E, MINDY2, VPS13D, STRIP2, SOX11,
PPARGC1A, VTA1, NYAP1, RBM12, ATP2B4, PHIP, TNKS2, TADA2B, BDH2, ST8SIA1, LRRC58, ERBB4, RC3H1, OPCML, HCFC1, MEGF10, UNC5D, TMEM64, NSD1, SENP1, ATG13, DYRK1A, SLC26A2, IGF1R, ERGIC1,
SMAD2, SLC24A4, SYNRG, GNB4, ELMOD2, TSHZ2, MFAP3L, ZBTB39, TRDN, ZNF518A, APOLD1, POU2F1, ZBTB21, NEBL, ERG, PHKB, NSL1, INSR, NFAT5, ANKRD12, LOC100130705, MCM6, HSPA12A, SHROOM3, ZC3H12C,
VAX1, TMEM215, PTGFR, PDS5B, UBN2, ZDHHC3, ULK2, TNRC6A, FAM81A, ATXN7, ENAH, ZNF831, GPBP1, ACTC1, ZNF704, SCN3A, LNX2, S1PR3, ZNF516, HDAC4, NOVA1, SLC30A6, SLC26A4, ELAPOR2, TLL2,
PURB, ZNF398, TUSC3, STX11, NAA50, FBXL20, LPP, STRN, SHE, ARHGEF12, RRAGD, BCL11B, ITGB8, IL6ST, TFRC, CYCS, PLCL1, ZDHHC21, TMEM135, LDLRAD4, SLF2, GCSAM, FUT9, GNPNAT1, SHB,
MAP9, MTMR2, CCNT2, YIPF6, DCC, ONECUT2, SLITRK4, HMGB1, CD109, ELL2, MAP3K1, SOX4, ZIC1, SAMD5, KPNA1, SETD7, STAM2, PTPRB, CRTAP, MARCKS, SMG1, KCTD9, COPS2, CUX1, RICTOR,
PLAG1, PNMA2, MAK16, THRB, MTPN, DENND1B, FOXP2, DLG3, DBT, ITPRIPL2, CREBRF, ZMYM2, NFIB, LPCAT2, ZFHX3, GRIA4, MAN1A2, ATXN3, TNRC6B, ST8SIA3, VCPIP1, BMPR2, PAPOLG, ITGA2, BRIP1,
EPHA7, MTPAP, TLL1, DDHD1, KLHL3, PTAR1, ZNHIT6, A1CF, DGKE, RRP15, GABRA4, HLF, CCND2, LPIN1, KCNQ3, PDK3, GJC1, SAMD4A, ANTXR2, SSR1, TMED5, DCLK1, TRDMT1, FRMPD4, HYCC2,
PGAP1, RAP2B, MED13L, SAMD12, RLIM

Link: http://www.targetscan.org/cgi-bin/targetscan/vert_70/targetscan.cgi?mirg=hsa-miR-4282
